# PMC7744297 F4

Organism: Homo sapiens
Source: Enrichr library PFOCR Pathways 2023
Set type: genes read from a pathway figure of a published paper
Resource: https://pfocr.wikipathways.org/

Genes (20):
- GFPT1 (glutamine--fructose-6-phosphate transaminase 1)
- DPM3 (dolichyl-phosphate mannosyltransferase subunit 3, regulatory)
- ALG5 (ALG5 dolichyl-phosphate beta-glucosyltransferase)
- ALG11 (ALG11 alpha-1,2-mannosyltransferase)
- ALG14 (ALG14 UDP-N-acetylglucosaminyltransferase subunit)
- ALG12 (ALG12 alpha-1,6-mannosyltransferase)
- ALG2 (ALG2 alpha-1,3/1,6-mannosyltransferase)
- DOLK (dolichol kinase)
- ALG3 (ALG3 alpha-1,3- mannosyltransferase)
- DPAGT1 (dolichyl-phosphate N-acetylglucosaminephosphotransferase 1)
- ALG9 (ALG9 alpha-1,2-mannosyltransferase)
- DPM1 (dolichyl-phosphate mannosyltransferase subunit 1, catalytic)
- ALG10 (ALG10 alpha-1,2-glucosyltransferase)
- ALG8 (ALG8 alpha-1,3-glucosyltransferase)
- DPM2 (dolichyl-phosphate mannosyltransferase subunit 2, regulatory)
- GMPPB (GDP-mannose pyrophosphorylase B)
- RFT1 (RFT1 glycolipid translocator homolog)
- ALG13 (ALG13 UDP-N-acetylglucosaminyltransferase subunit)
- ALG10B (ALG10 alpha-1,2-glucosyltransferase B)
- ALG6 (ALG6 alpha-1,3-glucosyltransferase)

Study: PMC7744297
